# PD218122

Organism: Homo sapiens
Source: Probes & Drugs

Targets (4):
- CA1 (carbonic anhydrase 1): biochemical pActivity 7.28
- CA2 (carbonic anhydrase 2): biochemical pActivity 8.21
- CA12 (carbonic anhydrase 12): biochemical pActivity 9.17
- CA9 (carbonic anhydrase 9): biochemical pActivity 8.28
